# PMC9977449-SC-014-D2SC06116C-s005.xlsx-SRC-Gene Name SRC

Organism: Homo sapiens
Source: Enrichr library Rummagene kinases
Set type: gene sets mined from supplementary tables of open-access papers
Resource: https://rummagene.com/

Genes (781):
AASDHPPT ABCB9 ABCE1 ABCF1 ABL1 ACAA2 ACACA ACAT1 ACAT2 ACIN1 ACLY ACO2 ACOT7 ACSL3 ACTC1 ACTG1 ADRM1 ADSS2 AGFG1 AHCY AHSA1 AIFM1 AIFM2 AKAP17A AKAP17BP
AKR1A1 AKR1B1 ALDH18A1 ALDH9A1 ALDOC ALYREF ANKHD1 ANKHD1-EIF4EBP3 ANXA2 ANXA2P2 AP1M1 AP1S2 AP3S1 APEX1 ARCN1 ARF3 ARF5 ARGLU1 ARHGDIA ARL6IP4 ARL6IP5 ARL8A ARPC1A ARPC2 ATIC
ATP1A1 ATP2A2 ATP5F1A ATP5F1B ATP5F1C ATP5MF ATP5MG ATP5MGL ATP5PB B2M BASP1 BCAP31 BLVRA BOD1L1 BOLA2 BOLA2B BPNT1 BRD3 BRD4 BRIX1 BUB3 CACYBP CAD CALR CANX
CAP1 CAPZA1 CAPZA2 CAPZB CARHSP1 CASP3 CBR1 CBX3 CBX5 CCDC124 CCNT1 CCNT2 CCT3 CCT4 CCT5 CCT6A CCT7 CCT8 CD81 CDC42 CDK12 CDKN2A CENPV CFL1 CHAF1B
CHERP CHP1 CIRSR CKAP4 CKB CLIC1 CLIC4 CLPTM1 CLPX CLTC CNP CNTLN COLGALT1 COPA COPB2 COPG1 CORO1C COX17 CPNE3 CPPED1 CPSF6 CRIPT CRKL CSDE1 CSRP1
CSTF1 CTPS1 CTSD CUTA CWC22 CYB5R3 CYRIB DAD1 DARS1 DDB1 DDOST DDX1 DDX17 DDX21 DDX23 DDX39A DDX39B DDX3X DDX42 DDX46 DDX5 DDX6 DEK DHX15 DHX9
DIDO1 DKC1 DLD DNAJA1 DPYSL2 DRG1 DRG2 DSTN DYNC1H1 DYNC1I2 DYNLL1 EBNA1BP2 EBP ECH1 EDF1 EEF1A2 EEF1G EEF2 EFTUD2 EIF2A EIF2AK2 EIF2S1 EIF2S3 EIF2S3B EIF3A
EIF3B EIF3D EIF3G EIF3H EIF3I EIF3L EIF4A1 EIF4A3 EIF4B EIF5A EIF5AL1 EIF5B EIF6 ELAC2 ELAVL1 ELOA ELOF1 EMG1 ENDOD1 ENO1 EPPK1 EPRS1 ESD ESYT1 ETF1
ETFA EXOSC4 EZR FARSA FASN FAU FBL FHL1 FIP1L1 FKBP4 FLNA FLOT1 FLOT2 FLVCR2 FMC1 FMC1-LUC7L2 FSCN1 FUS G3BP2 GANAB GAPDH GART GATD3 GDI2 GFPT1
GGCT GLA GLO1 GLUD1 GLUD2 GNAI2 GNAI3 GNAO1 GNB1 GNB2 GOT1 GOT2 GPI GRN GSPT1 GSTP1 GTPBP4 H1-10 H1-2 H1-3 H2AC18 H2AC19 H2AC4 H2AC8 H2AJ
H2BC13 H2BC18 H2BC26 HACD3 HACL2 HADHA HAT1 HBS1L HCFC1 HDAC1 HDGFL3 HIGD1A HINT2 HK1 HM13 HMGA1 HMGA2 HMGB1 HMGB2 HMGCS1 HMGN1 HMGN2 HMGN3 HMGXB4 HNRNPA0
HNRNPA1 HNRNPA1L2 HNRNPA1L3 HNRNPA2B1 HNRNPA3 HNRNPAB HNRNPC HNRNPCL1 HNRNPCL2 HNRNPCL4 HNRNPD HNRNPH1 HNRNPK HNRNPL HNRNPM HNRNPR HNRNPU HNRNPUL1 HPRT1 HSD17B10 HSD17B4 HSP90AA1 HSP90AA4P HSP90AB1 HSP90AB3P
HSP90B1 HSP90B2P HSPA4 HSPA5 HSPA8 HSPA9 HSPD1 HSPE1 IARS1 ICA1L IGF2BP1 IGF2BP3 ILF3 ILKAP IMMT IMPDH2 IRS4 KATNAL2 KHDRBS1 KHSRP KPNA2 KRR1 KRT18 LAGE3 LAMP1
LBR LDHA LDHB LLPH LMAN1 LMAN2 LTA4H LTV1 LUC7L LUC7L3 LUZP1 M6PR MACROH2A1 MAGOH MANF MAPK1IP1L MAT2A MAT2B MCCC1 MCM2 MCM3 MCM4 MCM6 MCM7 MCTS1
MDH1 MDH2 MDK MED1 MESD MIF MLEC MMP10 MPDU1 MRPL13 MRPS12 MSN MT-CO2 MTAP MTCH1 MTDH MYDGF MYG1 MYH9 NAA10 NACA NARS1 NCS1 NEDD8 NIPBL
NIPSNAP3A NIPSNAP3B NKAPL NKTR NMT1 NOL3 NOLC1 NONO NOP2 NOP56 NOP58 NPEPPS NPM1 NRDE2 NSDHL NSRP1 NSUN2 NUCKS1 NUCLEOLIN NUDT19 NUDT5 NUFIP2 NUP43 NUP93 OSBP
OSTC P4HB PA2G4 PABPC1 PABPC3 PABPC4 PAFAH1B1 PAFAH1B2 PAFAH1B3 PAICS PARK7 PARP1 PC PCBP1 PCBP2 PCCA PCNA PDHA1 PDHB PDIA3 PDIA4 PDIA6 PDXK PEPD PFAS
PFN1 PFN2 PGAM1 PGAM4 PGAM5 PGD PGK1 PGM3 PHB1 PHB2 PHF3 PHPT1 PIN4 PKM PLD3 PLEC PLP2 PLRG1 PMPCB PNN PNP PNPT1 POLR2H PPA1 PPIA
PPIB PPIG PPIL1 PPIL4 PPM1F PPM1G PPP1CA PPP1CC PPP1R10 PPP1R8 PPP6C PRDX1 PRDX2 PRDX3 PRDX4 PRDX6 PREP PRKDC PRMT1 PRMT5 PRP4K PRPF19 PRPF38A PRPF38B PRPF4
PRPF40A PRPF8 PRPS1 PRPS2 PRPSAP2 PSAT1 PSIP1 PSMA2 PSMA3 PSMA4 PSMA6 PSMA7 PSMB1 PSMB3 PSMB4 PSMB5 PSMB6 PSMC1 PSMC2 PSMC5 PSMD14 PSMD2 PSMD3 PSMD4 PSMD7
PSMF1 PSMG1 PSMG3 PTBP1 PTGES3 PTMA PTN PTPRF PWP2 RAB10 RAB11A RAB14 RAB1B RAB1C RAB21 RAB27A RAB39A RAB5B RAB5C RAB6A RAB6C RAB6D RAB7A RAB8A RABL6
RAC1 RACK1 RAD50 RALB RALY RAN RAP1B RAP1BL RBBP4 RBBP7 RBM14 RBM14-RBM4 RBM15 RBM25 RBM39 RBMX RBMX2 RCC1 RCC2 RDX RECQL RHOC RHOG RNH1 RNPEP
RNPS1 RP2 RP9 RPA1 RPA2 RPF2 RPL10A RPL11 RPL12 RPL13 RPL14 RPL15 RPL17 RPL18 RPL21 RPL22 RPL23 RPL23A RPL24 RPL27 RPL27A RPL28 RPL29 RPL3 RPL31
RPL32 RPL34 RPL37A RPL37AP8 RPL38 RPL4 RPL5 RPL6 RPL7 RPL7A RPL8 RPL9 RPLP0 RPLP0P6 RPN1 RPN2 RPS11 RPS12 RPS13 RPS14 RPS15A RPS16 RPS2 RPS20 RPS21
RPS23 RPS24 RPS25 RPS27L RPS28 RPS3 RPS3A RPS4X RPS5 RPS6 RPS7 RPS8 RPS9 RPSA RPSA2 RRAS2 RRM1 RSL1D1 RSRC1 RSRC2 RTCA RTCB RUVBL1 RUVBL2 SAFB
SARS2 SART1 SCAMP2 SDHA SEC13 SEC61B SERBP1 SERF2 SERPINB6 SERPINH1 SF3B3 SFPQ SFXN1 SGPL1 SHC2 SHMT2 SLC16A1 SLC1A5 SLC25A11 SLC25A3 SLC25A4 SLC25A5 SMC4 SMCHD1 SMU1
SND1 SNRNP200 SNRNP27 SNRNP40 SNRNP70 SNRPA1 SNRPB SNRPD1 SNRPD2 SNRPD3 SNRPE SNRPF SOD1 SON SOS1 SPCS1 SPCS2 SPTBN1 SRC SREK1 SREK1IP1 SRM SRP14 SRPRB SRRM1
SRRM2 SRSF1 SRSF10 SRSF11 SRSF12 SRSF2 SRSF3 SRSF6 SRSF7 SRSF8 SSR4 SSRP1 ST3GAL3 STAT1 STEAP1 STEAP1B STOML2 STRAP SUB1 SUCLG1 SUMO2 SUPT16H SUPT5H SURF4 SYPL1
TAGLN2 TALDO1 TARDBP TARS1 TBC1D10B TBCB TCOF1 TDRD9 TECR THOC2 THOC6 THOP1 TIGAR TIMM44 TIMM50 TKT TMA7 TMA7B TMED10 TMED7 TMED7-TICAM2 TMEM263 TMPO TOMM40 TOP1
TP53 TPI1 TRA2A TRA2B TRAP1 TRIM25 TRIM28 TRIP12 TRIP13 TUBA1C TUBA4A TUBB TUBB2A TUBB2B TUBB4B TUFM TWF1 TXN TXNDC5 TXNL1 U2AF2 U2SURP UBA1 UBA2 UBB
UBE2D3 UCHL1 UFD1 UGP2 UQCRC1 USP14 USP5 VAMP7 VARS1 VCP VDAC1 VDAC2 VIM VPS29 VTA1 WARS1 WDR1 WDR33 WDR5 WDR77 XRCC5 XRCC6 YTHDF2 YTHDF3 YWHAE
YWHAH YWHAZ ZC3H13 ZC3H18 ZC3HAV1 ZNF207

Study: PMC9977449
